ommatidial precursor cluster
Drosophila melanogaster, FlyBase phenotype annotations (phenotypic class, or the anatomical structure affected)

A cluster of cells in the eye-disc that is the precursor to an adult ommatidium. Eventually there are approximately 750 ommatidial precursor clusters per eye-disc, the first forming at approximately 70hrs before pupation along the morphogenic furrow. A new row of adult ommatidial precursors then emerges from the morphogenic furrow roughly every 1.5 hours.

Identifier: FBbt:00001770
Parent terms: is a primordium; part of eye disc posterior to the morphogenetic furrow
Child terms with annotated genes: five-cell ommatidial precursor cluster (3); mature eight-cell ommatidial precursor cluster (1); early ommatidial precursor cluster (8); eye photoreceptor precursor cell (2)

Genes whose perturbation gives this phenotype (41):
- ato (atonal): ato<1> (somatic clone) PMID:16963016
- aux (auxilin): aux<L78H> (somatic clone) PMID:18466624; aux<F956X> (somatic clone) PMID:18466624
- ci (cubitus interruptus): ci<W> PMID:10225994
- COX5A (Cytochrome c oxidase subunit 5A): COX5A<tend> (somatic clone) PMID:16326395
- crb (crumbs): crb<11A22> (P-stage, somatic clone) PMID:20110329
- Delta (delta): Delta<6B> (heat sensitive) PMID:7619731; Delta<RF> (heat sensitive) PMID:7619731
- dgo (diego): dgo<380> (somatic clone) PMID:15937478; dgo<sev.PJ> (somatic clone) PMID:15937478; dgo<sev.PJ> PMID:15937478
- Dronc (Death regulator Nedd2-like caspase): Dronc<51> (somatic clone) PMID:15572131
- Egfr (Epidermal growth factor receptor): Egfr<E1> PMID:9729495; Egfr<f2> (somatic clone) PMID:16963016
- gish (gilgamesh): gish<e01759> (somatic clone) PMID:22391484
- hh (hedgehog): hh<fse> PMID:16207753; hh<bar3> PMID:16207753; hh<AC> PMID:10225994
- Jra (Jun-related antigen): Jra<Asp.hs.sev> PMID:10903185
- LanA (Laminin A): LanA<160> PMID:8223265; LanA<216> PMID:8223265; LanA<81L> PMID:8223265; 1 more
- lz (lozenge): lz<r15> PMID:15829516
- mask (multiple ankyrin repeats single KH domain): mask<10.22> (somatic clone) PMID:11782402
- mbt (mushroom bodies tiny): mbt<P1> (anterior, wandering third instar larval stage) PMID:30885947; mbt<P1> PMID:12490550; mbt<P1> (somatic clone, wandering third instar larval stage) PMID:30885947; 1 more
- msk (moleskin): msk<5> (larval stage, somatic clone) PMID:16540506
- msn (misshapen): msn<102> (somatic clone) PMID:10469646; msn<172> (somatic clone) PMID:10469646
- Myt1 (Myt1): Myt1<GMR.PP> PMID:12072468
- N (Notch): N<fa-g> PMID:2792755; N<l1N-ts1> (heat sensitive) PMID:15511643; N<spl-1> PMID:2792755
- nmo (nemo): nmo<DB> (somatic clone); nmo<P1> PMID:18068152
- Parp1 (Poly-(ADP-ribose) polymerase 1): Parp1<GMR.PU> PMID:11744702
- peb (pebbled): peb<unspecified> (somatic clone) PMID:11959832; peb<hnt-1> (somatic clone) PMID:11959832; peb<1> (heat sensitive) PMID:11959832; 1 more
- pnt (pointed): pnt<Δ88> (somatic clone) PMID:16963016
- Pten (Phosphatase and tensin homolog): Pten<1> (somatic clone) PMID:15454083
- Rala (Ras-like protein A): Rala<EE1> PMID:21350007
- Ras85D (Ras oncogene at 85D): Ras85D<ΔC40B> (somatic clone) PMID:16963016
- rdx (roadkill): rdx<unspecified> PMID:16651542; rdx<5> PMID:16651542
- Rho1 (Rho1): Rho1<72R> (somatic clone) PMID:16887833
- rst (roughest): rst<6> PMID:16380111
- S6kII (Ribosomal protein S6 kinase II): S6kII<D1> PMID:16763554
- sav (salvador): sav<shrp-1> (somatic clone) PMID:12421711
- scrib (scribble): scrib<673> PMID:15611336
- shg (shotgun): shg<k03401> (cell non-autonomous, somatic clone) PMID:16887833
- smo (smoothened): smo<3> PMID:10225994
- Tsc1 (Tsc1): Tsc1<L115R> (somatic clone) PMID:15454083
- ttk (tramtrack): ttk<rM730> (somatic clone) PMID:10224262; ttk<1e11> (somatic clone) PMID:10224262
- usp (ultraspiracle): usp<3> (somatic clone) PMID:9216992; usp<4> (somatic clone) PMID:9216992
- Vav (Vav guanine nucleotide exchange factor): Vav<2> (third instar larval stage) PMID:25813543; Vav<3> (third instar larval stage) PMID:25813543
- Vps25 (Vacuolar protein sorting 25): Vps25<A3> (cell autonomous, somatic clone, wandering third instar larval stage) PMID:16256743
- wts (warts): wts<x1> (somatic clone) PMID:21311569

Further genes annotated to more specific terms (10):
aos, Dr, Egfr::tor, fzr, lqf, sdk, sev::tor, sno, sty, svp
